vertebral anomalies and variable endocrine and T-cell dysfunction
Homo sapiens, Alliance of Genome Resources disease annotations

A syndrome that has material basis in heterozygous mutation in the TBX2 gene on chromosome 17q23 and is characterized by craniofacial dysmorphisms, cardiac anomalies, skeletal malformations, immune deficiency, endocrine abnormalities and developmental impairments.

Identifier: DOID:0070345
Synonyms: heterozygotes for TBX2 variants; VETD
Parent terms: is a autosomal dominant disease; is a syndrome; is a Multiple Abnormalities
Evidence codes: IAGP association of genotype and phenotype

Associated genes (1):
- TBX2 (T-box transcription factor 2): implicated, IAGP
